Gene list: Sperm Motility And Taxes
Species: Homo sapiens
Database: Harmonizome dataset Reactome Pathways 2024
Link: https://reactome.org/PathwayBrowser/#/R-HSA-1300642
Set type: pathway
Association: protein-pathway associations from curated pathways
Measurement: association by literature curation

Genes (9):
KCNU1, CATSPERG, HVCN1, CATSPER3, CATSPERD, CATSPER4, CATSPER1, CATSPER2, CATSPERB
